GO term: cell differentiation
Species: Dictyostelium discoideum
Database: Gene Ontology annotations
Description: The cellular developmental process in which a relatively unspecialized cell, e.g. embryonic or regenerative cell, acquires specialized structural and/or functional features that characterize a specific cell. Differentiation includes the processes involved in commitment of a cell to a specific fate and its subsequent development to the mature state.
Identifier: GO:0030154
Parent terms: is a cellular developmental process
Child terms with annotated genes: neurogenesis (1); sorocarp stalk cell differentiation (28); sorocarp spore cell differentiation (27); cell fate commitment (6); cell development (4); pigment cell differentiation (1)
Aspect: biological process
Evidence codes: IBA biological aspect of ancestor; IEA electronic annotation; IGI genetic interaction; IMP mutant phenotype

Genes annotated directly (24):
- abcG18 (ABC transporter G family protein): acts upstream of or within, IGI with rtoA PMID:11719559
- abcG2 (ABC transporter G family protein): acts upstream of or within, IGI with rtoA PMID:11719559
- adrm1-1 (adhesion regulating molecule family protein): involved in, IMP PMID:16987957
- adrm1-2 (adhesion regulating molecule family protein): involved in, IMP PMID:16987957
- carD (G-protein-coupled receptor): acts upstream of or within, IMP (happens during culmination involved in sorocarp development) PMID:7958880
- cf50-1 (component of the counting factor complex): acts upstream of or within, IMP PMID:12117815
- cf50-2 (component of the counting factor complex): acts upstream of or within, IMP PMID:12117815
- cudA (hypothetical protein): acts upstream of or within, IMP PMID:9226443
- culA (cullin A): acts upstream of or within, IMP PMID:11390363
- DDB_G0277075 (hypothetical protein): involved in, IMP (positively regulates sporulation) PMID:21193547
- DDB_G0282853 (hypothetical protein): acts upstream of or within, IMP PMID:32850852 | involved in, IEA
- DDB_G0282861 (hypothetical protein): involved in, IEA
- DDB_G0289105 (two-pore calcium channel protein 2): involved in, IMP PMID:38537110
- gpaA (G-protein subunit alpha 1): acts upstream of or within, IMP PMID:9015266
- gskA (GSK family protein kinase): acts upstream of or within, IMP PMID:7813009 | involved in, IBA
- hbx10 (homeodomain containing protein): involved in, IBA
- hd (Huntingtin family protein): acts upstream of or within, IMP PMID:21552328
- psrA (protein phosphatase 2A regulatory subunit): acts upstream of or within, IMP PMID:18673380
- rblA (Rb-like protein): involved in, IBA
- spnA (protein serine/threonine phosphatase): acts upstream of or within, IMP PMID:9585512
- tagB (ABC transporter B family protein): involved in, IEA
- tagC (ABC transporter B family protein): acts upstream of or within, IMP PMID:7744252 | involved in, IEA
- tagD (ABC transporter B family protein): involved in, IEA
- trap1 (heat shock protein Hsp90 family protein): acts upstream of or within, IMP PMID:15507488

Further genes annotated to more specific terms (53):
aarA acrA agnC amdA aph1 atg7 btg canA cdk8 cpnA DDB_G0267562 DDB_G0268168 DDB_G0271806 DDB_G0272999 DDB_G0273139 DDB_G0273611 DDB_G0274743 DDB_G0283983 DDB_G0287317 DDB_G0288147 DDB_G0290959 DDB_G0292106 dhkD dmtA dstA
erkB forC fsjA gtaC hbx3 hbx9 helF ncstn padA paxB pip5k3 pkaC pldB psenA psenB rapgapB rbrA rgaA rheb set1 sir2A sir2D stlA stlB tcf25
tgrC1 triA zakA
